Gene list: BCL3 (part 1 of 3)
Species: Homo sapiens
Database: Harmonizome dataset ENCODE Transcription Factor Targets
Description: B-cell CLL/lymphoma 3. This gene is a proto-oncogene candidate. It is identified by its translocation into the immunoglobulin alpha-locus in some cases of B-cell leukemia. The protein encoded by this gene contains seven ankyrin repeats, which are most closely related to those found in I kappa B proteins. This protein functions as a transcriptional co-activator that activates through its association with NF-kappa B homodimers. The expression of this gene can be induced by NF-kappa B, which forms a part of the autoregulatory loop that controls the nuclear residence of p50 NF-kappa B. [provided by RefSeq, Jul 2008] (NCBI Entrez Gene Database, 602)
Link: http://www.ncbi.nlm.nih.gov/gene/602
Set type: transcription factor
Association: target gene-transcription factor associations by binding of transcription factor near transcription start site of gene
Measurement: transcription factor DNA-binding by ChIP-seq

Genes (8575):
AAAS, AAGAB, AAK1, AAMDC, AAMP, AAR2, AARS1, AARS2, AARSD1, AASDH, AASDHPPT, AATF, ABAT, ABCA11P, ABCA12, ABCA15P, ABCA17P, ABCA2, ABCA3, ABCA7, ABCB4, ABCB6, ABCB8, ABCB9, ABCC12,
ABCC2, ABCC3, ABCC6P1, ABCD3, ABCD4, ABCE1, ABCF3, ABCG2, ABHD1, ABHD10, ABHD11, ABHD12, ABHD14A, ABHD14A-ACY1, ABHD14B, ABHD15, ABHD17B, ABHD18, ABHD2, ABHD3, ABHD5, ABI1, ABI2, ABI3, ABLIM1,
ABO, ABRACL, ABT1, ABTB1, ABTB3, ACACA, ACAD10, ACAD11, ACAD8, ACAD9, ACADM, ACADS, ACADSB, ACADVL, ACAP3, ACAT1, ACAT2, ACBD3, ACBD4, ACBD5, ACBD6, ACBD7, ACCS, ACD, ACE,
ACKR3, ACLY, ACMSD, ACO2, ACOT13, ACOT2, ACOT8, ACOX1, ACP1, ACP2, ACP6, ACSF2, ACSF3, ACSS1, ACTA2, ACTB, ACTG1, ACTL10, ACTL6A, ACTMAP, ACTN1, ACTN4, ACTR10, ACTR2, ACTR3,
ACTR3C, ACTR6, ACTRT3, ACY1, ACY3, ACYP1, ACYP2, ADAM10, ADAM15, ADAM17, ADAM1A, ADAM8, ADAMTS10, ADAMTS17, ADAR, ADARB2, ADARB2-AS1, ADAT1, ADAT2, ADAT3, ADCK1, ADCK5, ADCY3, ADD1, ADGRA3,
ADGRF3, ADGRF4, ADGRG5, ADGRG6, ADGRL2, ADHFE1, ADI1, ADIPOR1, ADISSP, ADK, ADM, ADM5, ADNP, ADO, ADPGK, ADPRH, ADPRM, ADPRS, ADRA1D, ADRA2B, ADRM1, ADSL, ADSS1, ADSS2, AEBP2,
AEN, AFF1, AFF3, AFF4, AFG1L, AFG2A, AFG2B, AFG3L1P, AFG3L2, AFMID, AGA, AGAP11, AGAP3, AGBL2, AGBL3, AGBL5, AGFG2, AGGF1, AGK, AGO2, AGO3, AGPAT5, AGRN, AGTPBP1, AHCTF1,
AHDC1, AHNAK, AHNAK2, AHSA1, AHSA2P, AICDA, AIDA, AIFM1, AIFM2, AIM2, AIMP1, AIMP2, AIP, AIRIM, AJM1, AJUBA, AK4, AKAP1, AKAP10, AKAP11, AKAP12, AKAP13, AKAP5, AKAP8, AKAP8L,
AKIRIN2, AKR1B1, AKR1B15, AKR1C1, AKR1C4, AKT1S1, AKT2, ALAS1, ALCAM, ALDH16A1, ALDH1A1, ALDH2, ALDH3A1, ALDH3A2, ALDH4A1, ALDH6A1, ALDH7A1, ALDOA, ALDOC, ALG1, ALG10, ALG10B, ALG13, ALG14, ALG2,
ALG3, ALG5, ALG8, ALKBH1, ALKBH2, ALKBH3, ALKBH4, ALKBH5, ALKBH6, ALOX12, ALOX12P2, ALOXE3, ALYREF, AMACR, AMD1, AMDHD1, AMDHD2, AMER1, AMH, AMIGO2, AMIGO3, AMN1, AMOTL2, AMT, AMZ1,
AMZ2, AMZ2P1, ANAPC1, ANAPC10, ANAPC11, ANAPC13, ANAPC15, ANAPC16, ANAPC2, ANAPC4, ANAPC5, ANAPC7, ANG, ANGEL1, ANGEL2, ANGPTL4, ANGPTL6, ANKAR, ANKFY1, ANKHD1, ANKHD1-EIF4EBP3, ANKIB1, ANKLE2, ANKMY2, ANKRA2,
ANKRD1, ANKRD10, ANKRD11, ANKRD12, ANKRD13A, ANKRD13B, ANKRD13C, ANKRD13C-DT, ANKRD13D, ANKRD16, ANKRD17, ANKRD18A, ANKRD24, ANKRD26, ANKRD27, ANKRD28, ANKRD30BL, ANKRD33B, ANKRD37, ANKRD39, ANKRD40, ANKRD42, ANKRD46, ANKRD52, ANKRD53,
ANKRD54, ANKS1A, ANKS3, ANKZF1, ANLN, ANO6, ANO8, ANP32A, ANP32B, ANP32E, ANTKMT, ANTXR1, ANXA1, ANXA11, ANXA2, ANXA2R, ANXA4, ANXA7, AOPEP, AP1AR, AP1B1, AP1G1, AP1G2, AP1M1, AP1S3,
AP2A1, AP2B1, AP2M1, AP2S1, AP3B1, AP3D1, AP3M1, AP3M2, AP3S1, AP3S2, AP4B1, AP4E1, AP4M1, AP4S1, AP5M1, AP5S1, AP5Z1, APAF1, APBB3, APC, APEX1, APEX2, APH1A, API5, APIP,
APLF, APLP1, APMAP, APOA1, APOBEC3H, APOBR, APOC1, APOC4, APOC4-APOC2, APOE, APOL4, APOLD1, APOM, APPBP2, APPL2, APRT, APTX, AQP1, AQP11, AQR, ARAP2, ARAP3, AREL1, ARF1, ARF3,
ARF4, ARF6, ARFGAP2, ARFGAP3, ARFGEF1, ARFGEF2, ARFIP2, ARFRP1, ARHGAP1, ARHGAP11A, ARHGAP11B, ARHGAP15, ARHGAP17, ARHGAP21, ARHGAP23, ARHGAP24, ARHGAP27, ARHGAP27P1, ARHGAP33, ARHGAP4, ARHGAP45, ARHGAP5, ARHGAP5-AS1, ARHGDIA, ARHGDIB,
ARHGEF1, ARHGEF12, ARHGEF17, ARHGEF2, ARHGEF39, ARID1A, ARID1B, ARID2, ARID3B, ARID4A, ARID4B, ARID5A, ARIH1, ARIH2, ARIH2OS, ARK2N, ARL1, ARL14EP, ARL16, ARL2, ARL2-SNX15, ARL2BP, ARL3, ARL4A, ARL4D,
ARL5A, ARL5B, ARL6IP1, ARL6IP4, ARL6IP5, ARL6IP6, ARL8B, ARMC1, ARMC10, ARMC5, ARMC7, ARMC9, ARMCX5, ARMCX5-GPRASP2, ARMH3, ARNT, ARNT2, ARPC1A, ARPC1B, ARPC2, ARPC3, ARPC4, ARPC4-TTLL3, ARPC5, ARPC5L,
ARPIN, ARPIN-AP3S2, ARPP19, ARRB1, ARRB2, ARRDC1-AS1, ARRDC2, ARRDC3, ARSB, ARSD, ARSG, ARSK, ART3, ARV1, ASAH1, ASAP1, ASB1, ASB13, ASB16, ASB16-AS1, ASB2, ASB3, ASB6, ASB7, ASB8,
ASB9, ASCC1, ASH1L, ASH2L, ASIC3, ASMT, ASMTL-AS1, ASNSD1, ASPH, ASPSCR1, ASTL, ASXL1, ASXL2, ATAD1, ATAD2, ATAD2B, ATAD3A, ATAD5, ATE1, ATF1, ATF2, ATF3, ATF4, ATF5, ATF6,
ATF7, ATF7IP2, ATG101, ATG12, ATG13, ATG14, ATG16L1, ATG16L2, ATG2A, ATG3, ATG4A, ATG4B, ATG4C, ATG5, ATG7, ATG9A, ATIC, ATL3, ATMIN, ATN1, ATOH7, ATP10D, ATP11B, ATP1A1, ATP1A3,
ATP1B3, ATP2A1, ATP2A2, ATP2A3, ATP2C1, ATP5F1B, ATP5F1C, ATP5F1E, ATP5IF1, ATP5MC1, ATP5MC2, ATP5MC3, ATP5ME, ATP5MF, ATP5MF-PTCD1, ATP5MG, ATP5MJ, ATP5MK, ATP5PD, ATP5PO, ATP6V0A2, ATP6V0B, ATP6V0C, ATP6V0D1, ATP6V1A,
ATP6V1C1, ATP6V1D, ATP6V1G1, ATP6V1G2, ATP6V1H, ATP7A, ATP8A1, ATP8B2, ATP8B3, ATP9B, ATPAF1, ATPAF2, ATPSCKMT, ATR, ATRAID, ATRIP, ATRN, ATRX, ATXN1, ATXN10, ATXN1L, ATXN2, ATXN2L, ATXN3, ATXN7,
ATXN7L1, ATXN7L2, ATXN7L3, AUNIP, AUP1, AURKA, AURKAIP1, AURKB, AVL9, AVPI1, AVPR2, AXDND1, AXIN2, AXL, AZI2, AZIN1, B2M, B3GALNT2, B3GALT4, B3GALT6, B3GAT3, B3GNT1, B3GNT2, B3GNT4, B3GNT7,
B3GNT9, B4GALNT1, B4GALNT4, B4GALT1, B4GALT3, B4GALT5, B4GALT6, B4GALT7, B9D1, B9D2, BABAM2, BACC1, BAD, BAG2, BAG3, BAG4, BAHCC1, BAIAP2, BAIAP2L1, BAMBI, BANF1, BANK1, BANP, BARD1, BASP1,
BASP1-AS1, BATF, BATF3, BAX, BAZ1A, BAZ1B, BAZ2A, BAZ2B, BBC3, BBIP1, BBLN, BBOF1, BBS10, BBS2, BBS4, BBS5, BCAM, BCAN, BCAP29, BCAR1, BCAS3, BCAS4, BCAT1, BCAT2, BCCIP,
BCDIN3D, BCKDHA, BCL11B, BCL2, BCL2A1, BCL2L1, BCL2L11, BCL2L12, BCL3, BCL6, BCL6B, BCL7A, BCL7B, BCL7C, BCL9L, BCLAF1, BCRP3, BCS1L, BDNF-AS, BDP1, BECN1, BEND6, BEST4, BET1L, BFAR,
BFSP1, BGLAP, BHLHE40, BHLHE41, BICC1, BICD1, BICD2, BICDL3P, BICRA, BIRC2, BIRC3, BIRC5, BIRC6, BKGD, BLCAP, BLK, BLM, BLMH, BLNK, BLOC1S1, BLOC1S1-RDH5, BLOC1S2, BLOC1S3, BLOC1S5, BLOC1S5-TXNDC5,
BLOC1S6, BLTP2, BLTP3B, BLVRB, BLZF1, BMAL2, BMF, BMI1, BMPR1A, BMPR2, BMS1, BMS1P4, BNIP1, BNIP2, BNIP3, BNIP3L, BOD1, BOD1L1, BOLA1, BOLA3, BOLA3-DT, BOLL, BOP1, BORCS5, BORCS6,
BORCS7, BORCS7-ASMT, BORCS8, BORCS8-MEF2B, BPGM, BPNT1, BPTF, BRAP, BRAT1, BRCA1, BRCC3, BRD10, BRD8, BRF2, BRI3BP, BRICD5, BRIP1, BRIX1, BRK1, BRMS1, BRMS1L, BROX, BRPF1, BRPF3, BRSK2,
BRWD1, BRWD1-AS1, BSCL2, BSG, BTAF1, BTBD1, BTBD10, BTBD19, BTD, BTF3, BTG1, BTG2, BUB3, BUD13, BUD23, BUD31, BYSL, BZW1, BZW2, C10orf88, C10orf95, C11orf24, C11ORF48, C11orf58, C11orf68,
C11orf71, C11orf86, C11orf91, C12orf57, C12orf60, C12orf75, C15orf40, C15orf61, C16orf46, C16orf86, C16orf89, C16orf95, C17orf100, C17orf58, C17orf75, C18ORF21, C18orf32, C18orf63, C19orf12, C19orf25, C19orf33, C19orf47, C19orf48P, C19orf53, C19orf73,
C1D, C1orf115, C1orf122, C1orf216, C1orf220, C1orf35, C1orf52, C1orf53, C1orf56, C1orf74, C1QBP, C1QTNF6, C1R, C1RL, C1RL-AS1, C20orf144, C20orf204, C20orf96, C21orf91, C22orf39, C22orf46P, C2CD2, C2CD3, C2CD5, C2orf42,
C2orf68, C2orf69, C2orf76, C3, C3orf18, C3orf38, C3orf52, C3orf62, C5, C5orf15, C5orf22, C5orf24, C5orf34, C6orf120, C6orf52, C6orf62, C6orf89, C7orf25, C8G, C8orf33, C8orf44, C8orf44-SGK3, C8orf58, C8orf74, C8orf76,
C8orf82, C9orf163, C9orf40, C9orf43, C9orf78, C9orf85, CA11, CA5B, CA5BP1, CAAP1, CAB39, CABLES2, CABYR, CACFD1, CACHD1, CACNA1E, CACNA1G, CACNA1H, CACNA1S, CACNA2D1, CACNB3, CACNG3, CACNG6, CACTIN, CACUL1,
CACYBP, CAD, CADM1, CAGE1, CALCOCO1, CALM1, CALM2, CALM3, CALN1, CALU, CALY, CAMK1D, CAMK2D, CAMK2G, CAMKK1, CAMKK2, CAMKMT, CAMLG, CAMSAP2, CAMSAP3, CAMTA2, CAND1, CANX, CAP1, CAPN1,
CAPN10, CAPN12, CAPN15, CAPN2, CAPNS1, CAPRIN1, CAPRIN2, CAPS2, CARD19, CARD8, CARD8-AS1, CARF, CARHSP1, CARINH, CARMIL2, CARNMT1, CARS1, CARS2, CASC3, CASKIN2, CASP10, CASP14, CASP3, CASP6, CASP7,
CASP9, CAST, CASTOR1, CASTOR3P, CASZ1, CAT, CATSPERD, CATSPERG, CATSPERZ, CAV1, CAV2, CAVIN1, CBFB, CBLL1, CBX1, CBX3, CBX4, CBX5, CBX6, CBX7, CBX8, CC2D1B, CC2D2B, CCAR1, CCAR2,
CCDC102A, CCDC102B, CCDC106, CCDC107, CCDC121, CCDC122, CCDC126, CCDC127, CCDC13, CCDC134, CCDC137, CCDC138, CCDC14, CCDC142, CCDC146, CCDC148, CCDC150, CCDC154, CCDC166, CCDC174, CCDC18, CCDC191, CCDC24, CCDC25, CCDC28B,
CCDC34, CCDC38, CCDC40, CCDC43, CCDC47, CCDC57, CCDC59, CCDC6, CCDC61, CCDC62, CCDC7, CCDC77, CCDC78, CCDC80, CCDC83, CCDC85B, CCDC86, CCDC87, CCDC88A, CCDC88C, CCDC9, CCDC90B, CCDC97, CCL15, CCL22,
CCL3, CCL5, CCN1, CCN2, CCNA2, CCNB1, CCNB2, CCNC, CCND1, CCND3, CCNDBP1, CCNE1, CCNE2, CCNG2, CCNH, CCNI, CCNK, CCNL1, CCNL2, CCNP, CCNQ, CCNT1, CCNT2, CCNYL1, CCPG1,
CCR10, CCR6, CCR7, CCR8, CCR9, CCS, CCSER2, CCT2, CCT3, CCT4, CCT5, CCT6A, CCT6A2P, CCT6B, CCT7, CCT8, CD101, CD109, CD151, CD164, CD200R1, CD22, CD27, CD274, CD276,
CD2BP2, CD300A, CD300C, CD302, CD320, CD37, CD44, CD46, CD48, CD5, CD55, CD58, CD59, CD5L, CD63, CD68, CD69, CD70, CD74, CD79A, CD83, CD86, CD9, CDC123, CDC16,
CDC20, CDC25A, CDC25B, CDC26, CDC27, CDC34, CDC37, CDC37L1, CDC42, CDC42BPB, CDC42EP2, CDC42EP3, CDC42EP4, CDC42SE1, CDC42SE2, CDC50A, CDC50B, CDC6, CDC7, CDC73, CDCA2, CDCA3, CDCA4, CDCA5, CDCA7,
CDCA7L, CDCA8, CDH17, CDH24, CDHR2, CDIP1, CDIPT, CDK1, CDK10, CDK11A, CDK11B, CDK12, CDK13, CDK16, CDK17, CDK19, CDK2AP1, CDK2AP2, CDK4, CDK5, CDK5R1, CDK5RAP1, CDK5RAP2, CDK5RAP3, CDK6,
CDK7, CDK9, CDKL3, CDKL5, CDKN1B, CDKN2AIP, CDKN2D, CDPF1, CDR2, CDR2L, CDS2, CDT1, CDV3, CDYL2, CEACAM19, CEACAM5, CEBPA, CEBPB, CEBPG, CEBPZ, CELF1, CELF4, CELF6, CELSR3, CEMIP2,
CEMP1, CEND1, CENPA, CENPBD1P, CENPF, CENPH, CENPK, CENPL, CENPN, CENPO, CENPP, CENPS, CENPS-CORT, CENPT, CENPU, CENPV, CENPW, CEP112, CEP120, CEP131, CEP164, CEP19, CEP192, CEP20, CEP250,
CEP290, CEP350, CEP41, CEP43, CEP44, CEP55, CEP63, CEP68, CEP70, CEP72, CEP78, CEP83, CEP85, CEP85L, CEP89, CEP95, CEP97, CERCAM, CERK, CERS4, CERS5, CERT1, CES2, CETN3, CFAP119,
CFAP141, CFAP20, CFAP298, CFAP36, CFAP418, CFAP52, CFAP53, CFAP57, CFAP61, CFAP68, CFAP70, CFAP97, CFAP97D1, CFD, CFDP1, CFL1, CFL1P1, CFLAR, CFP, CGB2, CGB3, CGB7, CGGBP1, CGREF1, CHAC2,
CHAF1A, CHAF1B, CHAMP1, CHCHD1, CHCHD2, CHCHD4, CHCHD5, CHCHD7, CHD1L, CHD2, CHD3, CHD4, CHD8, CHD9, CHEK1, CHERP, CHFR, CHGB, CHKA, CHMP1A, CHMP1B, CHMP2A, CHMP2B, CHMP3, CHMP4A,
CHMP6, CHMP7, CHP1, CHPF2, CHRAC1, CHRNA6, CHRND, CHRNE, CHST11, CHST12, CHST14, CHST15, CHST3, CHSY1, CHTF18, CHTF8, CHTOP, CHUK, CHURC1, CHURC1-FNTB, CIAO1, CIAO2A, CIAO2B, CIAO3, CIAPIN1,
CIART, CIB1, CIB2, CIC, CIDECP1, CIITA, CIMAP1B, CIMIP2C, CIMIP5, CIMIP6, CINP, CIP2A, CIPC, CIRBP, CIRBP-AS1, CIRSR, CISD1, CISD3, CITED2, CITED4, CIZ1, CKAP2L, CKAP4, CKB, CKLF,
CKLF-CMTM1, CKS1B, CKS2, CLASP1, CLASP2, CLASRP, CLC, CLCC1, CLCF1, CLCN2, CLCN3, CLCN7, CLDN12, CLDN16, CLDN5, CLDN7, CLDND1, CLDND2, CLEC11A, CLEC17A, CLEC2D, CLHC1, CLIC3, CLIC4, CLINT1,
CLIP1, CLIP4, CLK1, CLK4, CLN3, CLN5, CLN6, CLN8, CLNS1A, CLOCK, CLP1, CLPB, CLPTM1, CLPX, CLSTN3, CLTA, CLTC, CLU, CLUH, CMC1, CMC2, CMC4, CMIP, CMPK1, CMSS1,
CMTM3, CMTM6, CMTR1, CNBP, CNEP1R1, CNIH2, CNNM1, CNNM4, CNOT1, CNOT10, CNOT11, CNOT12, CNOT2, CNOT3, CNOT4, CNOT6, CNOT7, CNOT8, CNOT9, CNP, CNPPD1, CNPY2, CNPY3, CNPY4, CNST,
CNTD1, CNTLN, CNTNAP1, CNTROB, COA1, COA3, COA4, COA5, COA6, COA7, COASY, COG1, COG2, COG3, COG4, COG5, COG7, COG8, COIL, COL12A1, COL1A1, COL20A1, COL26A1, COL4A5, COL4A6,
COL5A1, COL5A2, COL5A3, COL7A1, COL8A2, COLEC11, COLGALT1, COMMD1, COMMD10, COMMD2, COMMD3, COMMD3-BMI1, COMMD4, COMMD5, COMMD6, COMMD9, COMTD1, COP1, COPA, COPB1, COPE, COPG1, COPRS, COPS2, COPS3,
COPS4, COPS5, COPS6, COPS7A, COPS7B, COPS8, COPS9, COPZ1, COPZ2, COQ10A, COQ10B, COQ2, COQ3, COQ4, COQ5, COQ6, COQ7, COQ8A, COQ8B, COQ9, CORO1A, CORO1B, CORO1C, CORO2B, CORO7,
CORO7-PAM16, COTL1, COX10, COX11, COX14, COX15, COX16, COX17, COX18, COX19, COX20, COX4I1, COX6A1, COX6B1, COX6C, COX7A2, COX7A2L, COX7C, COX8A, COXFA4, COXFA4L2, CP, CPA4, CPEB2, CPEB3,
CPEB4, CPLANE1, CPNE1, CPNE3, CPNE6, CPNE7, CPNE8, CPNE9, CPPED1, CPSF1, CPSF2, CPSF3, CPSF4, CPSF7, CPT1A, CPT1C, CPXM1, CR2, CRABP2, CRACR2B, CRADD, CRAT, CRBN, CRCP, CREB1,
CREB3, CREB3L4, CREBL2, CREBRF, CREBZF, CRELD1, CREM, CRIM1, CRIP1, CRIP2, CRIPT, CRK, CRLF3, CRLS1, CRMP1, CRPPA, CRTC2, CRTC3, CRY1, CRYM, CRYZ, CS, CSAD, CSE1L, CSF1,
CSF3, CSGALNACT2, CSKMT, CSNK1A1, CSNK1D, CSNK1G1, CSNK1G3, CSNK2A1, CSNK2A2, CSPP1, CSRNP1, CSRNP2, CSRP1, CSTF1, CSTF2, CSTF2T, CSTF3, CSTPP1, CT62, CTC1, CTDNEP1, CTDSP1, CTDSP2, CTDSPL, CTDSPL2,
CTF1, CTHRC1, CTNNA1, CTNNAL1, CTNNB1, CTNS, CTPS1, CTR9, CTSA, CTSB, CTSC, CTSF, CTSL, CTSS, CTSW, CTSZ, CTTN, CTU1, CTU2, CTXN1, CUEDC1, CUEDC2, CUL1, CUL2, CUL3,
CUL4A, CUL5, CUL7, CUTC, CUX1, CWC15, CWC25, CWC27, CWF19L1, CXCL2, CXCL5, CXCR3, CXCR4, CXCR6, CXorf38, CXXC4, CYB561, CYB561A3, CYB561D2, CYB5A, CYB5B, CYB5D1, CYB5D2, CYB5R2, CYBA,
CYBC1, CYC1, CYCS, CYLD, CYP1B1, CYP20A1, CYP26B1, CYP27B1, CYP2R1, CYP2S1, CYP3A5, CYP4F8, CYP4V2, CYP51A1, CYREN, CYRIB, CYSRT1, CYSTM1, CYTH1, CYTH2, CYTH3, CYTIP, CZIB, D2HGDH, DAG1,
DAGLB, DALRD3, DAP3, DAPK1, DAPK3, DARS1, DARS2, DAZAP1, DAZAP2, DBF4, DBF4B, DBI, DBIL5P, DBNL, DBP, DCAF10, DCAF11, DCAF13, DCAF16, DCAF17, DCAF4, DCAF6, DCAF7, DCAF8, DCAKD,
DCBLD2, DCDC1, DCHS1, DCK, DCLRE1A, DCLRE1B, DCLRE1C, DCP1A, DCP1B, DCP2, DCPH1, DCPS, DCTD, DCTN1, DCTN4, DCTN5, DCTN6, DCTPP1, DCUN1D1, DCUN1D2, DCUN1D3, DCXR, DDAH2, DDB1, DDB2,
DDHD1, DDHD2, DDIAS, DDIT3, DDIT4, DDOST, DDR2, DDRGK1, DDX1, DDX17, DDX18, DDX19A, DDX20, DDX21, DDX23, DDX25, DDX27, DDX28, DDX31, DDX39A, DDX39B, DDX3X, DDX41, DDX42, DDX46,
DDX47, DDX49, DDX5, DDX50, DDX51, DDX54, DDX55, DDX56, DDX59, DDX6, DDX60, DEAF1, DECR2, DEDD, DEDD2, DEF6, DEGS1, DEGS2, DELE1, DENND10, DENND10P1, DENND1B, DENND1C, DENND2D, DENND3,
DENND4A, DENND4B, DENND5B, DENND6B, DENR, DEPDC1B, DEPP1, DERA, DERL1, DERL2, DERL3, DESI1, DESI2, DET1, DGAT1, DGCR8, DGKD, DGKH, DGUOK, DHDDS, DHFR, DHFR2, DHODH, DHPS, DHRS1,
DHRS11, DHRS12, DHRS13, DHRS3, DHRS4, DHRS4-AS1, DHRS4L1, DHRS7, DHRS7C, DHRSX, DHX29, DHX33, DHX34, DHX35, DHX36, DHX38, DHX40, DHX57, DHX8, DHX9, DIABLO, DIAPH1, DICER1, DICER1-AS1, DIDO1,
DIMT1, DIO3OS, DIP2B, DIPK1A, DIPK2A, DIS3L, DIS3L2, DKFZP434J0226, DKK1, DKK3, DKK4, DKKL1, DLAT, DLEU1, DLEU2, DLG1, DLG2, DLG4, DLG5, DLK1, DLK2, DLST, DLX1, DLX3, DLX4,
DMAC2, DMAC2L, DMAP1, DMPK, DMTF1, DMWD, DMXL1, DMXL2, DNA2, DNAAF10, DNAAF11, DNAAF19, DNAAF2, DNAAF3, DNAAF4-CCPG1, DNAAF5, DNAAF8, DNAAF9, DNAH10, DNAI7, DNAJA1, DNAJA3, DNAJB1, DNAJB11, DNAJB12,
DNAJB14, DNAJB2, DNAJB3P, DNAJB4, DNAJB5, DNAJB9, DNAJC10, DNAJC11, DNAJC14, DNAJC16, DNAJC19, DNAJC2, DNAJC22, DNAJC24, DNAJC25, DNAJC25-GNG10, DNAJC27, DNAJC27-AS1, DNAJC30, DNAJC4, DNAJC7, DNAJC9, DNAJC9-AS1, DNAL1, DNASE1L2,
DNASE1L3, DND1, DNHD1, DNLZ, DNM1, DNM1L, DNM2, DNMBP, DNMT1, DNMT3A, DNTTIP1, DNTTIP2, DOC2GP, DOCK10, DOCK5, DOHH, DOK1, DOK2, DOLK, DONSON, DOT1L, DPAGT1, DPCD, DPF1, DPH1,
DPH3, DPH3P1, DPH7, DPM1, DPM2, DPM3, DPP3, DPP7, DPP8, DPP9, DPY19L1, DPY19L3, DPY19L4, DPY30, DR1, DRAM1, DRAP1, DRC1, DRC10, DRC2, DRC4, DRC5, DRC8, DRG1, DRG2,
DROSHA, DSCR9, DSN1, DSTN, DSTYK, DTD2, DTL, DTWD1, DTWD2, DTX4, DTYMK, DUS1L, DUS2, DUS3L, DUS4L, DUSP1, DUSP10, DUSP11, DUSP12, DUSP14, DUSP2, DUSP22, DUSP28, DUSP3, DUSP4,
DUSP5, DUSP6, DVL2, DXO, DYNC1I2, DYNC1LI1, DYNC2H1, DYNC2I1, DYNC2I2, DYNLL1, DYNLL2, DYNLRB1, DYNLT2B, DYNLT4, DYRK1A, DYRK1B, DYRK3, DZANK1, DZIP3, E2F3, E2F4, E2F6, E4F1, EAF1, EAPP,
EARS2, EBAG9, EBF1, EBI3, EBNA1BP2, EBPL, ECD, ECE2, ECH1, ECHDC1, ECHS1, ECI1, ECPAS, EDAR, EDC3, EDC4, EDEM1, EDEM2, EDEM3, EDN1, EDRF1, EEA1, EED, EEF1A1, EEF1AKMT1,
EEF1AKMT2, EEF1AKMT3, EEF1B2, EEF1D, EEF1G, EEF2, EEF2K, EEFSEC, EEIG1, EEIG2, EFCAB12, EFCAB13, EFCAB7, EFEMP2, EFHD1, EFL1, EFNA1, EFNA4, EFNA5, EFNB2, EFNB3, EFR3A, EFR3B, EFTUD2, EGLN1,
EGLN2, EGOT, EGR1, EGR3, EHBP1L1, EHD1, EHD2, EHD3, EHMT1, EID2, EID2B, EID3, EIF1, EIF1AD, EIF1B, EIF2A, EIF2B1, EIF2B2, EIF2B3, EIF2B4, EIF2B5, EIF2D, EIF2S1, EIF2S2, EIF2S3,
EIF3A, EIF3B, EIF3D, EIF3E, EIF3F, EIF3G, EIF3H, EIF3I, EIF3J, EIF3K, EIF3L, EIF3M, EIF4A1, EIF4A2, EIF4A3, EIF4B, EIF4E, EIF4E2, EIF4EBP1, EIF4EBP3, EIF4ENIF1, EIF4G2, EIF4H, EIF5, EIF5A,
EIF5B, EIF6, EIPR1, ELAC1, ELAC2, ELAVL1, ELAVL3, ELF3, ELK1, ELK3, ELK4, ELL2, ELL3, ELMO3, ELMOD3, ELN, ELOA, ELOB, ELOC, ELOVL1, ELOVL6, ELP2, ELP3, ELP5, ELP6,
EMC1, EMC10, EMC3, EMC4, EMC6, EMC7, EMC8, EMC9, EME1, EME2, EMG1, EML2, EML3, EML4, EML6, EMP1, EMP3, EMSY, EMX1, ENAH, ENC1, ENDOG, ENDOV, ENKD1, ENKUR,
ENO1, ENO1-AS1, ENO2, ENO3, ENOPH1, ENOSF1, ENSA, ENTPD5, ENTPD6, ENTR1, ENTREP3, ENY2, EOGT, EOLA2, EP300, EP400, EP400P1, EPAS1, EPB41L2, EPB41L4A-AS1, EPC1, EPC2, EPCIP-AS1, EPDR1, EPHB2,
EPHB4, EPHX2, EPHX3, EPM2AIP1, EPN1, EPN3, EPOP, EPOR, EPRS1, EPS15, EPS8, EPS8L2, ERAL1, ERAP1, ERBB2, ERBB3, ERBIN, ERC1, ERCC1, ERCC3, ERCC4, ERCC5, ERCC6L, ERCC6L2, ERCC6L2-AS1,
EREG, ERF, ERGIC1, ERH, ERI1, ERI2, ERICH6, ERLEC1, ERLIN1, ERLIN2, ERLN, ERMN, ERN1, ERP29, ERP44, ERRFI1, ERV3-1, ESAM, ESCO2, ESF1, ESPL1, ESR2, ESRP2, ESRRA, ESYT1,
ESYT2, ETAA1, ETF1, ETFA, ETFB, ETFRF1, ETHE1, ETNK1, ETV3, ETV4, ETV5, ETV6, EVA1B, EVC, EVL, EVPL, EWSR1, EXD1, EXD2, EXD3, EXO1, EXOC3, EXOC3-AS1, EXOC3L1, EXOC5,
EXOC7, EXOC8, EXOG, EXOSC3, EXOSC4, EXOSC5, EXOSC6, EXOSC7, EXOSC8, EXT2, EXTL2, EZH1, EZR, F10, F11R, F2, F2RL1, FAABTP, FAAP100, FAAP24, FABP5, FADD, FADS1, FADS2, FAF1,
FAF2, FAHD1, FAHD2A, FAIM, FAM110A, FAM111A, FAM114A2, FAM117B, FAM120A, FAM120C, FAM131A, FAM131C, FAM133B, FAM135A, FAM13B, FAM149B1, FAM151B, FAM161A, FAM161B, FAM162A, FAM167A, FAM168A, FAM168B, FAM169A, FAM174C,
FAM177A1, FAM184A, FAM193B, FAM199X, FAM201A, FAM216A, FAM217B, FAM219B, FAM220A, FAM222B, FAM227B, FAM234A, FAM234B, FAM241A, FAM3C, FAM41C, FAM43A, FAM47E, FAM53B, FAM53C, FAM86FP, FANCA, FANCC, FANCD2, FANCF,
FANCG, FANCI, FANCL, FANCM, FARP2, FARSA, FARSB, FAS, FAS-AS1, FASN, FASTK, FASTKD2, FASTKD4, FASTKD5, FAU, FBF1, FBH1, FBL, FBXL13, FBXL14, FBXL15, FBXL17, FBXL18, FBXL19-AS1, FBXL20,
FBXL22, FBXL5, FBXL6, FBXL8, FBXL9P, FBXO10, FBXO11, FBXO15, FBXO16, FBXO17, FBXO21, FBXO22, FBXO24, FBXO27, FBXO28, FBXO30, FBXO31, FBXO33, FBXO36, FBXO4, FBXO45, FBXO46, FBXO48, FBXO5, FBXO6,
FBXO8, FBXW11, FBXW2, FBXW4, FBXW5, FBXW7, FBXW8, FBXW9, FCER2, FCF1, FCGBP, FCGR2A, FCHSD2, FCMR, FDFT1, FDPS, FDX2, FDXACB1, FDXR, FEM1B, FEN1, FER, FERMT1, FERMT3, FERRY3,
FES, FEZ1, FFAR2, FGA, FGD3, FGD6, FGF11, FGF18, FGF8, FGFBP3, FGFR1OP2, FGFR4, FGL1, FGR, FHIP2A, FHOD1, FIBP, FICD, FIGN, FIRRM, FIS1, FITM2, FIZ1, FJX1, FKBP10,
FKBP11, FKBP14, FKBP1A, FKBP1A-SDCBP2, FKBP2, FKBP3, FKBP5, FKBP7, FKBP9, FKSG29, FKTN, FLACC1, FLAD1, FLCN, FLII, FLJ13224, FLJ21408, FLJ30679, FLJ33534, FLJ37035, FLJ42351, FLJ44511, FLJ45079, FLNB, FLOT2,
FLRT2, FLRT3, FLT3LG, FLVCR1, FLVCR1-DT, FLVCR2, FLYWCH1, FLYWCH2, FMC1, FMNL3, FN1, FN3K, FNBP1, FNBP4, FNDC3A, FNDC3B, FNDC8, FNIP1, FNTA, FNTB, FOS, FOSB, FOSL1, FOSL2, FOXA1,
FOXA2, FOXA3, FOXD1, FOXI1, FOXJ1, FOXJ3, FOXK1, FOXK2, FOXM1, FOXN2, FOXN3, FOXO3, FOXP4, FOXRED1, FOXRED2, FPGS, FRA10AC1, FRAT1, FRAT2, FREY1, FRG1, FRS2, FRS3, FSAF1, FSCN1,
FSCN3, FSD1L, FSD2, FSTL3, FTCDNL1, FTH1, FTL, FTSJ3, FTX, FUBP1, FUBP3, FUNDC2, FURIN, FUS, FUT2BP, FUT8, FUZ, FXN, FXR2, FXYD5, FXYD7, FZD1, FZD2, FZD5, FZD8,
FZD9, FZR1, G3BP1, G3BP2, G6PC3, G6PD, GAA, GAB1, GAB2, GABARAP, GABARAPL1, GABPB1, GABPB1-IT1, GABPB2, GADD45A, GADD45B, GAL3ST2, GALC, GALE, GALK1, GALK2, GALM, GALNS, GALNT10, GALNT13,
GALNT14, GALNT4, GALNT6, GALNT7, GALT, GANAB, GANC, GAPDH, GAPDHS, GAPVD1, GAR1, GARIN5A, GARIN5B, GARRE1, GARS1, GART, GAS2L1, GAS2L3, GAS5, GATAD1, GATAD2B, GATB, GATC, GATD1, GATD3,
GBA1, GBA1LP, GBE1, GBF1, GCC1, GCC2, GCFC2, GCHFR, GCLM, GCN1, GCNT1, GCNT3, GCSAM, GDAP1, GDAP2, GDF15, GDF2, GDF9, GDI2, GDPD1, GDPD3, GDPGP1, GEMIN4, GEMIN5, GEMIN6,
GEMIN7, GEMIN8, GEMIN8P4, GEN1, GET3, GET4, GFER, GFI1, GFM1, GFM2, GFOD2, GFPT1, GFUS, GGA1, GGA2, GGA3, GGACT, GGCT, GGCX, GGH, GGN, GGNBP2, GGPS1, GGT5, GGTA1P,
GHDC, GHITM, GHRL, GID4, GID8, GIMAP8, GIN1, GINM1, GINS1, GINS2, GINS3, GINS4, GIPR, GIT1, GJC1, GK, GLA, GLB1, GLB1L, GLCCI1, GLCE, GLE1, GLG1, GLI1, GLI4,
GLIPR1L2, GLIS2, GLOD4, GLRX, GLRX2, GLRX5, GLS, GLT8D1, GLTPD2, GLUD1, GLYCTK, GLYR1, GMCL1, GMEB2, GMFB, GMIP, GMNN, GMPPA, GMPPB, GMPR2, GMPS, GNA13, GNAI1, GNAL, GNAQ,
GNB1, GNB2, GNG10, GNG13, GNG2, GNG3, GNG5, GNG8, GNGT2, GNL2, GNL3, GNPAT, GNPNAT1, GNPTG, GNRH1, GNRHR2, GOLGA1, GOLGA3, GOLGA4, GOLGB1, GOLIM4, GOLM1, GOLM2, GOLPH3, GOLPH3L,
GOLT1B, GON4L, GON7, GOPC, GORAB, GORASP2, GOSR1, GOSR2, GOT2, GP1BA, GP9, GPAA1, GPALPP1, GPAM, GPATCH1, GPATCH11, GPATCH2, GPATCH3, GPATCH4, GPATCH8, GPBP1, GPBP1L1, GPC1, GPC2, GPC6,
GPCPD1, GPD1L, GPD2, GPER1, GPHN, GPHRB, GPI, GPN1, GPN2, GPN3, GPR107, GPR132, GPR137, GPR15, GPR150, GPR151, GPR183, GPR39, GPR55, GPRC5A, GPRC5C, GPRIN1, GPRIN2, GPS2, GPT,
GPX1, GPX4, GRAMD1A, GRAMD1C, GRAMD2A, GRAMD2B, GRAMD4, GRAP2, GRB2, GRIN2D, GRIN3B, GRINA, GRK6, GRN, GRPEL2, GRWD1, GSAP, GSDMD, GSE1, GSG1, GSK3A, GSK3B, GSPT1, GSR, GSS,
GSTCD, GSTO2, GSTP1, GSTZ1, GTF2A1, GTF2A2, GTF2B, GTF2E1, GTF2E2, GTF2H1, GTF2H3, GTF2I, GTF3C1, GTF3C2, GTF3C3, GTF3C4, GTF3C5, GTPBP10, GTPBP2, GTPBP3, GTPBP4, GTPBP6, GTPBP8, GTSE1, GTSE1-DT,
GUCD1, GUCY1B1, GULP1, GUSB, GUSBP1, GUSBP11, GXYLT1, GYG1, GYG2, GYS1, GZMM, H1-0, H1-10, H1-10-AS1, H1-2, H1-3, H1-4, H1-5, H2AC11, H2AC12, H2AC13, H2AC14, H2AC15, H2AC16, H2AC17,
H2AC18, H2AC19, H2AC20, H2AC21, H2AC25, H2AC4, H2AC6, H2AC8, H2AJ, H2AX, H2AZ1, H2AZ2, H2BC10, H2BC11, H2BC12, H2BC13, H2BC14, H2BC15, H2BC17, H2BC18, H2BC20P, H2BC21, H2BC26, H2BC3, H2BC4,
H2BC5, H2BC8, H2BC9, H3-3A, H3-3B, H3C1, H3C10, H3C11, H3C12, H3C13, H3C2, H3C3, H3C7, H3C8, H3P6, H4C1, H4C11, H4C12, H4C13, H4C16, H4C2, H4C3, H4C4, H4C5, H4C8,
H4C9, H6PD, HACD2, HACD3, HACD4, HACL1, HADHA, HADHB, HAGH, HAGHL, HAMP, HAP1, HAPLN3, HARBI1, HARS1, HARS2, HAS1, HAS2, HAS2-AS1, HAS3, HASPIN, HAUS4, HAUS5, HAUS6, HAUS8,
HAVCR1, HAX1, HBP1, HBQ1, HBS1L, HCFC1, HCFC1R1, HCFC2, HCG18, HCG25, HCRT, HCST, HDAC1, HDAC10, HDAC2, HDAC3, HDAC4, HDAC5, HDAC6, HDAC7, HDAC8, HDDC3, HDGF, HDGFL3, HDHD2,
HDLBP, HEATR1, HEATR5A, HEATR5B, HEATR6, HEBP1, HEBP2, HECTD1, HECTD2, HECTD4, HELB, HELLS, HELQ, HEMK1, HERC1, HERC2P9, HERC4, HERPUD1, HERPUD2, HES1, HES3, HES4, HES7, HEXA, HEXA-AS1,
HEXD, HEXIM1, HEXIM2, HEY2, HGD, HGS, HGSNAT, HHAT, HHIPL2, HIBADH, HIBCH, HIC1, HIF1A, HIF1A-AS2, HIF1AN, HIGD1B, HIGD2A, HIGD2B, HIKESHI, HILPDA, HINT1, HINT2, HINT3, HIP1, HIPK1,
HIPK2, HIPK3, HIRA, HIRIP3, HIVEP1, HIVEP2, HJURP, HLA-DQA1, HLTF, HM13, HMBS, HMCES, HMG20A, HMGA1, HMGA2, HMGB1, HMGB2, HMGCR, HMGCS1, HMGN2, HMGN4, HMGXB3, HMGXB4, HMMR, HMOX1
